Set: ICD10 malignant neoplasm of breast C50
Species: Homo sapiens
Database: Enrichr library UK Biobank GWAS v1
Set type: genes mapped to variants associated with a trait
Resource: https://www.ukbiobank.ac.uk/tag/gwas/

Genes (15):
- PTHLH (parathyroid hormone like hormone)
- CCDC170 (coiled-coil domain containing 170)
- FGFR2 (fibroblast growth factor receptor 2)
- SYNE1 (spectrin repeat containing nuclear envelope protein 1)
- MRPS30 (mitochondrial ribosomal protein S30)
- TTC28 (tetratricopeptide repeat domain 28)
- MRTFA (myocardin related transcription factor A)
- IPO8 (importin 8)
- EBF1 (EBF transcription factor 1)
- CCND1 (cyclin D1)
- TOX3 (TOX high mobility group box family member 3)
- POU5F1B (POU class 5 homeobox 1B)
- NEK10 (NIMA related kinase 10)
- NTN4 (netrin 4)
- LSP1 (lymphocyte specific protein 1)
